ZBTB9 (zinc finger and BTB domain containing 9)
Homo sapiens, ChEA3, ARCHS4 co-expression library

Content: the 300 genes whose expression follows the factor's most closely across public RNA-seq samples

Co-expressed genes (300):
SIAH1P1, HNRNPC, CCT7, HNRNPF, TUBB, TRIM28, HNRNPAB, PRMT1, AHCY, RBM14, RAN, RPL8, VN1R4, SPANXN3, CCT4, IPO4, RCC2, CBX2, CDCA5, ERH, EEF1G, MCM3, SNRPB, UNG, CCT3,
EIF3C, STIP1, SAE1, CCT2, CDC25A, HMGA1, SEPHS1, FARSA, PGAM1, RPS10, PAICS, APEX1, WDR5, CHTF8, PHB1, PES1, NPM3, POTEB3, PRMT5, RPLP0, PSME3, UBE2DNL, XRCC6, JPT2, CSE1L,
SSRP1, MYH16, PA2G4, LYPLA2, ATIC, CDCA4, AAMP, RRS1, RCC1, RPSA, BANF1, HNRNPK, MYBL2, GRWD1, XRCC5, MCM5, VARS1, IMPDH2, SNRPA, POLD2, KIFC1, G3BP1, USP10, EIF5A, EIF4H,
RNPS1, MSH2, PYCR1, MRPL12, LMNB2, RRP1B, PPM1G, SERBP1, SRSF1, SF3B4, SALL2, NOC2L, PPIL1, ILF3, ARMC6, DUXAP3, VRTN, IGF2BP1, EEF1A1, SLC16A1, OR2A12, FEN1, TRAP1, RPL7A, CAD,
USP5, FKBP4, NONO, BCL2L12, ILF2, CDC20, TARBP2, LRRC59, HNRNPA1, RRP9, HNRNPM, CCT6A, TRAF4, NUP62, LMNB1, NOLC1, TUFM, ZBTB39, HSPD1, POLD1, C1QBP, HASPIN, DCTPP1, NOB1, HSP90AB1,
TEAD2, POC1A, DSCC1, SMARCC1, PSMD2, HSPA8, SMG8, RPL29, PKMYT1, PLK1, RPS5, PRMT6, TTLL12, PARP1, RBM12, CCT5, HDHD5, IMP3, RPL10A, IMMT, PCNA, CCDC86, SMARCB1, KARS1, NPM1,
DHX9, MCM6, CHAF1A, PHF23, NACC1, RPS2P5, ENO1, ACTG1, SUPT16H, CTPS1, RNF26, LIN28A, SPANXN4, SMYD5, POLDIP3, CFLAR, GTF3C4, DPP3, U2AF2, BYSL, TRIM71, TENT5B, INTS5, RUVBL2, DNMT3B,
TSR1, CAPRIN1, PSMD3, IPO5, GEMIN4, CCT8, DHX15, EIF3B, MRPS2, URB2, PRPF19, BUB1B, MCM7, CDC6, WDR77, TPX2, FTSJ3, NIPSNAP1, TCP1, ATP5F1B, RPL18, BTF3, SLC25A6, RUVBL1, RPS3,
GTF2H4, NAA50, GCN1, PRPS1, MAD2L2, DNAJC11, RBPMS2, CCNA2, SLC39A1, SRRT, YTHDF2, TUBA1B, MARS2, PTGES3, SLC5A6, RAVER1, TIMELESS, ADRM1, UBE2I, PYGO2, NRAS, HDGF, SINHCAF, PPRC1, GAPDH,
XPO5, MRPS34, MRPL4, RBM42, YKT6, LSM4, POP7, MPV17L, LDHB, MRPL49, SLC7A3, PARS2, RANGAP1, UBA1, CYP2S1, CBX1, VCP, DYNC2I2, CFL1, CHMP1A, NOL6, EIF4G1, KIF2C, L1TD1, STOML2,
LIG1, HNRNPL, KDM1A, AEN, NUP188, GPC4, KCNB1, RRM2, PPP5C, LSM2, NDC1, METTL13, FBL, PDCD11, SLC1A5, RACGAP1, GTF3C2, KPNB1, THOC3, MRPL37, CPSF7, CHERP, DNAJC9, APH1A, SF3A3,
DPH2, DDB1, NUP205, NHP2, FZD7, BOP1, SQLE, NCAPD2, SGTA, RPL12, ATAD3A, PSMC3, MRFAP1, PRPF31, POLR3G, RPS2, H2AX, MYBBP1A, GANAB, SNRPC, GDI2, TCF3, JARID2, SULT1B1, ARPIN
